Organism: Gallus gallus
Source: Gene Ontology annotations
Aspect: biological process
Evidence codes: IBA biological aspect of ancestor; IEA electronic annotation

Genes annotated directly (1):
- CGAS (cyclic GMP-AMP synthase): involved in, IBA; IEA

Genes annotated directly: involved in, IEA (11):
DTX3L IL12B PARP9 PTPN22 SELENOK SIN3A STAT1 TMEM173 TOMM70 ZC3H12A ZDHHC1

GO term: positive regulation of defense response to virus by host
Any host process that results in the promotion of antiviral immune response mechanisms, thereby limiting viral replication.
Identifier: GO:0002230
Synonyms: positive regulation of antiviral response by host; up regulation of antiviral response by host; up-regulation of antiviral response by host; upregulation of antiviral response by host
Parent terms: is a regulation of defense response to virus by host
